Organism: Homo sapiens
Source: ChEA3 tissue library, innate immunity
Content: genes co-expressed with the factor in samples of this tissue

Co-expressed genes (300):
ZNF69, TET1, ZNF441, TNFRSF19, IFT172, HSF2, ZNF154, ERC2, NLGN4Y, HEMK2, PCDHA10, TTLL1, TMEM25, FAM117B, CFAP298, HACE1, TOX, SKA2, KBTBD7, RAD17, TBC1D19, NPHP1, ANKRD26, BCKDHB, KLHL23,
SCRN3, OBI1, GNAI1, CNTNAP3B, KBTBD6, PTPN21, ZNF84, PDE1A, PAIP2B, IFT81, FER1L4, PLEKHG1, PTBP2, CCDC191, IFT38, SNPH, GNAZ, BRD3OS, RP11-722G7.1, MRAP2, FAXC, ZNF286A, EFCAB7, NCBP2, SUN1,
DHX40, RFTN2, MAST1, NUDCD2, NGRN, BRMS1L, MTERF4, DLL3, CBY1, CFAP263, SLC16A14, SS18, GSPT2, SEPTIN7, GET1, ZNF606, MTX3, SHANK2, SETBP1, OBSL1, ATRX, ZFYVE9, MATR3, PARP2, ZNF74,
ALDH5A1, TRPC1, TMEM14A, SYBU, LRRIQ1, ABCA3, ST6GAL2, APBA2, PHTF1, TAFA1, GAREM1, SNCAIP, PRODH, UBE2V2, RCN2, ADCYAP1R1, SRCIN1, TM2D3, TSPAN5, HNRNPR, ARGLU1, LMX1B, KIAA1549, SYT16, FSD1,
DENR, ADCY2, AP3B2, ZNF532, SCUBE3, PRICKLE1, NEIL2, BEND5, ATCAY, MYT1L, HMGN1, TTC3, ZNF558, DYNC2LI1, PNN, KLHL7, CHST9, NREP, KIF3A, ZFHX4, SCHIP1, CROCC, WDR17, FOXP2, MAGI2,
ARB2A, ZNF568, BCL11B, STOX2, HLTF, ZSWIM5, MORN4, WNK2, RNF20, FER, ZFP14, NDST4, RNF157, DYNC2I1, DNM3, ENO1, GPRASP3, CEP97, HNRNPDL, WNK3, GOLGA6L9, GOLGA2P10, ZNF385D, TSN, KIF21A,
IDS, TMEM231, RGMA, TCAF1, RIMBP2, OGA, EPHA4, PTPRN2, TSPAN6, FRRS1L, TEAD1, ADGRL3, ZNF23, CDK5R1, RUNX1T1, PYGO1, CNTN4, MIR9-1HG, ZNF536, APBB1, PCDHB2, MAP6, TMEM108, ABAT, CEP63,
MYO5B, ZNF711, EHBP1, NEO1, SRGAP3, AASDHPPT, PREPL, NFIA, PRKAA2, ADCY6, GNG2, RGMB, RFX3, ARK2C, MACROD2, ARHGEF9, ZNF292, AP3M2, PCYT1B, SCN3B, VANGL2, BCL9, GPC2, SCN1A, MIR1915HG,
GRIA3, MAGI1, PPFIA2, PIK3R3, PPFIA4, PAFAH1B3, GPM6B, SNAP91, NFIB, XKR4, ABI2, NOVA1, DLG3, MAPK10, DZIP1, FAT3, ZNF521, RALGPS1, SALL2, CTNND2, SOX4, RSF1, ZIC1, MCF2L, PPP2R2B,
PSIP1, NAP1L1P1, DLG2, SOBP, GRIN2D, GPR12, PAK3, FNBP1L, SOX11, CTC-457E21.5, KIAA0408, TNKS, SPINK5, FBXO3, AUTS2, ROBO1, NOVA2, MDGA2, CD24, PREX2, ELAVL2, RALGPS2, DACH1, DCLK2, DISP3,
ELMOD1, GRIA2, DCX, PFN2, EPM2AIP1, CEP57, IRX2, PAX3, RAB3C, PIP4K2B, MAGED4B, TRIM2, FHL1, LRRC7, CBX1, GABRB3, NAP1L1, ZNF608, FYN, GALNT13, TUBB2B, TAFA5, MPP2, SLITRK3, TMTC4,
C3orf70, CLSTN2, RBFOX2, GRIA4, KIF5A, NMNAT2, MAP9, CTD-2651B20.4, SLC30A9, IFT57, CEP290, NINL, WNT3, ZNF334, SYT13, NRXN1, ROBO2, POU3F3, ZNF354C, FEZ1, VEPH1, RCOR2, PTPRD, ALDH7A1, PPP1R9A

Transcription factor: ZFP2 (ZFP2 zinc finger protein)
